Organism: Drosophila melanogaster
Source: Gene Ontology annotations
Aspect: cellular component
Evidence codes: IBA biological aspect of ancestor; IEA electronic annotation; ISS sequence or structural similarity

Genes annotated directly (5):
- pyd (polychaetoid): is active in, IBA
- par-6 (par-6): located in, IEA
- Shrm (Shroom): located in, ISS
- sdt (stardust): located in, IEA
- bves (bves): is active in, IBA

GO term: bicellular tight junction
An occluding cell-cell junction that is composed of a branching network of sealing strands that completely encircles the apical end of each cell in an epithelial sheet; the outer leaflets of the two interacting plasma membranes are seen to be tightly apposed where sealing strands are present. Each sealing strand is composed of a long row of transmembrane adhesion proteins embedded in each of the two interacting plasma membranes.
Identifier: GO:0005923
Synonyms: zonula occludens
Parent terms: is a tight junction; part of apical junction complex
